LAT2
Homo sapiens, miEAA, miRTarBase mature

microRNAs (38):
- hsa-miR-6851-5p
- hsa-miR-365b-5p
- hsa-miR-4648
- hsa-miR-455-3p
- hsa-miR-377-5p
- hsa-miR-6814-5p
- hsa-miR-4700-5p
- hsa-miR-3689d
- hsa-miR-6756-3p
- hsa-miR-8052
- hsa-miR-4450
- hsa-miR-3127-3p
- hsa-miR-6789-3p
- hsa-miR-3682-5p
- hsa-miR-665
- hsa-miR-7847-3p
- hsa-miR-6499-3p
- hsa-miR-4667-5p
- hsa-miR-6840-3p
- hsa-miR-4252
- hsa-miR-660-3p
- hsa-miR-3691-3p
- hsa-miR-155-5p
- hsa-miR-194-3p
- hsa-miR-5193
- hsa-miR-6880-5p
- hsa-miR-6857-5p
- hsa-miR-3199
- hsa-miR-652-3p
- hsa-miR-8089
- hsa-miR-365a-5p
- hsa-miR-6516-5p
- hsa-miR-150-5p
- hsa-miR-6086
- hsa-miR-5693
- hsa-miR-4697-3p
- hsa-miR-6134
- hsa-miR-4537
